# Somnambulism

Organism: Homo sapiens
Source: Harmonizome dataset CTD Gene-Disease Associations
Set type: disease
Association: gene-disease associations by manual literature curation
Measurement: association by literature curation

Genes (7):
SLC22A2 KCNH2 BDNF CYP3A4 DRD2 PRL CYP2D6

Link: http://ctdbase.org/detail.go?type=disease&acc=MESH:D013009
